# cardiac muscle tissue development

Organism: Homo sapiens
Source: Harmonizome dataset GO Biological Process Annotations 2025
Set type: biological process
Association: gene-biological process associations from curated gene annotations
Measurement: association by literature curation

The process whose specific outcome is the progression of cardiac muscle over time, from its formation to the mature structure. (Gene Ontology, GO_0048738)

Genes (52):
GATA4, TTR, SLC25A37, TBX2, TBX20, HEY2, GREM1, ASB2, ADAMTS9, MAML1, BMP2, MESP1, NPPB, NDUFV2, ACTC1, PRMT1, NKX2-5, SGCG, ANKRD1, MSX2, BMPR2, NRG1, GJA5, MYOCD, SMAD4,
CBY1, BMPR1A, BMP5, MYL7, ZFPM1, GATA6, LOC102724428, SIRT6, AKAP13, BMP7, NOTCH2, HEY1, KDM6B, SMAD5, TCAP, SCN5A, SGCD, CSRP3, MSX1, NOTCH1, SGCZ, GATA5, NPPA, RBP4, SMAD1,
MYLK2, GJA1

Link: http://amigo.geneontology.org/amigo/term/GO:0048738
